GO term: positive regulation of mitotic cell cycle
Species: Drosophila melanogaster
Database: Gene Ontology annotations
Description: Any process that activates or increases the rate or extent of progression through the mitotic cell cycle.
Identifier: GO:0045931
Synonyms: positive regulation of mitotic cell cycle progression; positive regulation of progression through mitotic cell cycle; up regulation of progression through mitotic cell cycle; up-regulation of progression through mitotic cell cycle; upregulation of progression through mitotic cell cycle
Parent terms: is a regulation of mitotic cell cycle; is a positive regulation of cell cycle
Regulates: positively regulates mitotic cell cycle
Child terms with annotated genes: positive regulation of mitotic cell cycle, embryonic (4); positive regulation of mitotic cell cycle phase transition (27)
Aspect: biological process
Evidence codes: IMP mutant phenotype

Genes annotated directly (9):
- stg (string): involved in, IMP PMID:21847093
- crol (crooked legs): involved in, IMP PMID:18614577
- Delta (delta): involved in, IMP PMID:15809035
- CG10738 (uncharacterized protein): involved in, IMP PMID:21847093
- Myb (Myb oncogene-like): acts upstream of, IMP PMID:21847093
- Mcm10 (Minichromosome maintenance 10): involved in, IMP PMID:24686397
- mi (minus): involved in, IMP PMID:19723762
- pzg (putzig): involved in, IMP PMID:17634285
- SkpA (SKP1-related A): involved in, IMP PMID:12730292

Further genes annotated to more specific terms (28):
- Abi (Abelson interacting protein)
- APC7 (Anaphase Promoting Complex subunit 7)
- ben (bendless)
- bru1 (bruno 1)
- Cdc16 (Cell division cycle 16)
- Cdc23 (Cell division cycle 23)
- ci (cubitus interruptus)
- CycD (Cyclin D)
- CycE (Cyclin E)
- fzr (fizzy-related)
- ida (imaginal discs arrested)
- Invadolysin (invadolysin)
- Lis-1 (Lissencephaly-1)
- lmgA (lemming A)
- mir-10404-1 (mir-10404-1 stem loop)
- mir-10404-2 (mir-10404-2 stem loop)
- mir-10404-3 (mir-10404-3 stem loop)
- mir-10404-4 (mir-10404-4 stem loop)
- mir-10404-5 (mir-10404-5 stem loop)
- N (Notch)
- nopo (no poles)
- png (pan gu)
- Rae1 (Rae1)
- sgg (shaggy)
- Su(H) (Suppressor of Hairless)
- twe (twine)
- vih (vihar)
- Wdr81 (WD repeat domain 81)
